Set: B Cell Breast Human
Species: Homo sapiens
Database: Enrichr library CellMarker 2024
Set type: marker genes of a cell type
Resource: http://bio-bigdata.hrbmu.edu.cn/CellMarker/

Genes (15):
- JCHAIN (joining chain of multimeric IgA and IgM)
- LAPTM5 (lysosomal protein transmembrane 5)
- CD38 (CD38 molecule)
- SSR4 (signal sequence receptor subunit 4)
- IGLL1 (immunoglobulin lambda like polypeptide 1)
- CD14 (CD14 molecule)
- CD19 (CD19 molecule)
- CD79A (CD79a molecule)
- CD27 (CD27 molecule)
- MS4A1 (membrane spanning 4-domains A1)
- CD74 (CD74 molecule)
- VIM (vimentin)
- PTPRC (protein tyrosine phosphatase receptor type C)
- CD40 (CD40 molecule)
- IGLL5 (immunoglobulin lambda like polypeptide 5)
